Organism: Homo sapiens
Source: Enrichr library ARCHS4 TFs Coexp
Set type: genes whose expression correlates most with the named gene across public RNA-seq samples
Resource: http://amp.pharm.mssm.edu/archs4

Genes (299):
AASS ABCB9 AC016700.4 AC133644.3 AC156455.2 ACOXL AGO1 AL365202.1 ANGPTL1 ANKRD20A11P ANKRD20A19P ANKRD20A3P ANKRD36 AP002962.1 AP006285.1 AP006285.2 ARK2C ASB3 ASB4 ASB9 ATP5MGL ATRX BBIP1 BDP1 BEX1
BMS1P16 BNIP2 BNIP3P27 C2orf92 C3orf70 C9orf153 CACNB2 CADM1 CADPS CARMIL1 CASP2 CBX5 CCDC150 CCDC169 CCDC174 CCDC88A CCSAP CDC42BPA CDKL5 CDON CEACAM19 CEP112 CEP15 CHD7 CLLU1
CNBD1 COQ5 CSNK1A1 CTD-2266L18.1 CXADR CYP46A1 DAAM1 DACH2 DENND2B DISP3 DLEU7 DORIP1 DPYSL2 DTD2 DUXB EFCAB6 EIF5AP2 ELAVL4 ELOVL6 EML1 EML6 ENTPD3 ERVFRD-1 ETNK1 EXPH5
EYA3 FAM110B FAM171B FAM221A FAM76A FARP1 FASTKD1 FBXO21 FCRL4 FCRL5 FGD4 FGF9 FNBP1L FOXA2 FSD1L GAREM2 GARNL3 GCNT1P1 GIPR GNPDA2 GPR155 GPR157 GPR22 GSTT4 GTF2H2C_2
HMGB1P47 HUNK HYKK INS INSYN1 IZUMO2 KAT6B KCTD19 KDM5B KIF21A KLF2P2 KLHL9 LCLAT1 LCOR LDHAL6CP LIX1 LLNLF-187D8.1 LLNLR-285B5.1 LRRC36 LRRC49 LYPD5 LYSMD1 MAGI2 MAGI3 MAP1B
MAP2 MARCHF6 MARCKS MCC MEIS2 METTL22 MFSD1P1 MRLN MSANTD3-TMEFF1 MTMR7 MTND1P32 MYEF2 MYO3A N4BP2L2 NBEA NEUROD1 NFIA NHSL1 NKAPD1 NKTR NKX2-2 NSUN6 OLA1P3 OPRD1 OR11A1
OR4A14P OTUD6A PAFAH1B2 PAIP2B PAX6 PCDHA10 PCDHA9 PCMTD1 PELI2 PER2 PEX2 PFKFB2 PGAM1P7 PGAP1 PGBD2 PNPLA5 POGZ POLI POU2F1 PPP1CB PTBP2 PTEN PYGO1 RAB18 RAB33B
RAB3B RANBP17 RGPD5 RIMKLB RMDN1 RNFT2 RO60 RP11-1036F1.1 RP11-113D6.10 RP11-138C24.2 RP11-169L17.3 RP11-19G24.2 RP11-307A17.2 RP11-365D9.1 RP11-409K15.1 RP11-453E17.4 RP11-454F8.2 RP11-455G16.1 RP11-460E7.8 RP11-515E23.1 RP11-58E21.1 RP11-802O23.4 RRAGD RUFY2 RUNX1T1
SAMD8 SCD5 SCG3 SCG5 SCOC SEC24B SERF1A SETBP1 SGIP1 SHISA2 SKIDA1 SLC25A27 SLC30A7 SLC30A8 SLCO5A1 SNRPGP10 SOX11 SOX4 SPINK13 SRGAP2B SRGAP2C SRSF12 SRSF6 SSTR2 ST18
ST8SIA1 STMN1 STRN3 SUZ12P1 TBC1D24 TBL1XR1 TCEA2 TCF4 TFG THAP5 THAP6 TIA1 TIAL1 TM2D1 TMC2 TMEM108 TMEM131 TMEM167A TOX3 TRA2A TRAPPC2 TRDMT1 TRIM2 TSPYL1 TTC3
TUBGCP5 TULP4 TVP23C UBE2B UBE2Q2P1 UBE2Q2P2 UBE4A UGGT2 USP31 USP46 VENTXP4 VEZT WNK3 WSCD2 XRRA1 XX-CR54.1 YWHAQP6 ZBTB20 ZBTB41 ZC2HC1A ZDHHC15 ZFAND6 ZFHX4 ZFP37 ZMYM5
ZNF165 ZNF197 ZNF222 ZNF224 ZNF251 ZNF277 ZNF286A ZNF286B ZNF382 ZNF385D ZNF471 ZNF486 ZNF518B ZNF527 ZNF528 ZNF565 ZNF681 ZNF682 ZNF702P ZNF714 ZNF738 ZNF793 ZNF835 ZSCAN29

Set: SMAD9 human tf ARCHS4 coexpression
